Organism: Homo sapiens
Source: miEAA, miRWalk GO mature

microRNAs (7):
hsa-miR-155-5p, hsa-miR-1-3p, hsa-miR-199a-5p, hsa-miR-26b-5p, hsa-miR-335-5p, hsa-miR-484, hsa-miR-124-3p

microRNA set: GO0003100 regulation of systemic arterial blood pressure by endothelin
